Disease: hereditary spastic paraplegia 47
Species: Homo sapiens
Database: GenCC gene-disease validity submissions
Identifier: MONDO:0013551

Genes (1):
- AP4B1 (adaptor related protein complex 4 subunit beta 1): moderate (autosomal recessive, Ambry Genetics); strong (autosomal recessive, Labcorp Genetics (formerly Invitae)) PMID:22290197 PMID:24700674; strong (autosomal recessive, G2P) PMID:21620353 PMID:22290197; strong (autosomal recessive, PanelApp Australia) PMID:21620353 PMID:22290197
